Relations of Homo sapiens SALL4 in MSigDB transcription factor motif sets, through Pathway Commons

SALL4 has its expression controlled by MEIS1; TP53.